# negative regulation of protein export from nucleus

Organism: Mus musculus
Source: Gene Ontology annotations
Aspect: biological process
Evidence codes: IDA direct assay; IEA electronic annotation; IMP mutant phenotype; ISO sequence orthology; ISS sequence or structural similarity

Any process that stops, prevents, or reduces the frequency, rate or extent of the directed movement of proteins from the nucleus into the cytoplasm.

Genes annotated directly (9):
- Bard1 (BRCA1 associated RING domain 1): involved in, ISS; IEA; ISO
- Cdk5 (cyclin dependent kinase 5): acts upstream of or within, IMP PMID:17591690
- Csprs (component of Sp100-rs): involved in, ISO
- Fam76b (family with sequence similarity 76, member B): involved in, IEA; ISO
- Hdac3 (histone deacetylase 3): involved in, ISO
- Park7 (Parkinson disease (autosomal recessive, early onset) 7): involved in, IEA; ISO
- Rangap1 (RAN GTPase activating protein 1): involved in, IEA; ISO
- Sp100 (nuclear antigen Sp100): involved in, ISS; ISO
- Txn1 (thioredoxin 1): acts upstream of or within, IDA PMID:18555775

Identifier: GO:0046826
Synonyms: down regulation of protein export from nucleus; down-regulation of protein export from nucleus; downregulation of protein export from nucleus; negative regulation of protein export from cell nucleus; negative regulation of protein export out of nucleus; negative regulation of protein transport from nucleus to cytoplasm
Parent terms: is a negative regulation of nucleocytoplasmic transport; is a regulation of protein export from nucleus; is a maintenance of protein location in nucleus; is a negative regulation of intracellular protein transport
Regulates: negatively regulates protein export from nucleus
